Organism: Caenorhabditis elegans
Source: WormBase phenotype annotations

Genes whose perturbation gives this phenotype (8):
- gdi-1 (Rab GDP dissociation inhibitor): (RNAi) WBPaper00036293
- itr-1 (Inositol 1,4,5-trisphosphate receptor itr-1): (RNAi) WBPaper00024307
- let-23 (Receptor tyrosine-protein kinase let-23;receptor protein-tyrosine kinase): (RNAi) WBPaper00024307
- pezo-1 (Piezo-type mechanosensitive ion channel component 1): (allele) WBPaper00059759
- plc-1 (1-phosphatidylinositol 4,5-bisphosphate phosphodiesterase epsilon-1;Phosphoinositide phospholipase C): (RNAi) WBPaper00024307
- plc-3 (1-phosphatidylinositol 4,5-bisphosphate phosphodiesterase gamma plc-3): (RNAi) WBPaper00024307
- vab-1 (Ephrin receptor 1): (RNAi) WBPaper00024307
- vav-1 (Protein vav;Protein vav-1): (allele) WBPaper00026850

Phenotype: gonad sheath contraction rate reduced
Basal contraction rate and or peak contraction rate of the gonadal sheath is reduced relative to control animals.
Identifier: WBPhenotype:0001200
Parent terms: is a gonad sheath contractions variant
